# plasma membrane protein complex

Organism: Gallus gallus
Source: Gene Ontology annotations
Aspect: cellular component
Further genes annotated only to more specific terms: 399
Evidence codes: IBA biological aspect of ancestor; IEA electronic annotation

Any protein complex that is part of the plasma membrane.

Genes annotated directly (1):
- EVC2 (EvC ciliary complex subunit 2): part of, IBA; IEA

Genes annotated directly: part of, IEA (7):
CD247 CTNNA1 FCER1G IQCE LOC101751669 NEO1 RET

Identifier: GO:0098797
Parent terms: is a membrane protein complex; part of plasma membrane
Child terms with annotated genes: voltage-gated sodium channel complex (19); caveolar macromolecular signaling complex (2); membrane attack complex (6); heterotrimeric G-protein complex (28); sodium:potassium-exchanging ATPase complex (6); voltage-gated calcium channel complex (26); connexin complex (19); voltage-gated potassium channel complex (63); inward rectifying potassium channel (3); dystrophin-associated glycoprotein complex (18); dystroglycan complex (8); sarcoglycan complex (6); syntrophin complex (2); catenin complex (29); flotillin complex (4); glycine-gated chloride channel complex (3); AP-2 adaptor complex (9); clathrin coat of coated pit (15); death-inducing signaling complex (5); Fc receptor complex (2); plasma membrane proton-transporting V-type ATPase complex (2); inhibin-betaglycan-ActRII complex (1); subapical complex (4); alphav-beta3 integrin-PKCalpha complex (1); alphav-beta3 integrin-IGF-1-IGF1R complex (4); alphav-beta3 integrin-HMGB1 complex (2); MHC protein complex (12); NADPH oxidase complex (10); ATP-binding cassette (ABC) transporter complex (5); Grb2-EGFR complex (1); gamma-secretase complex (7); alpha9-beta1 integrin-ADAM8 complex (1); MPP7-DLG1-LIN7 complex (3); plasma membrane signaling receptor complex (117); amino acid transport complex (1); Wnt-Frizzled-LRP5/6 complex (2)
